Organism: Saccharomyces cerevisiae S288C
Source: Gene Ontology annotations
Aspect: molecular function
Evidence codes: IBA biological aspect of ancestor; IDA direct assay

Genes annotated directly (3):
- KAP114 (karyopherin KAP114): enables, IDA PMID:39601790
- SPT16 (chromatin-remodeling protein SPT16): contributes to, IBA
- NAP1: enables, IDA PMID:23973327; IDA PMID:27225933; IDA PMID:39601790

GO term: H2A-H2B histone complex chaperone activity
A histone chaperone that carries a H2A-H2B histone complex.
Identifier: GO:0000511
Synonyms: H2A-H2B histone carrier activity
Parent terms: is a histone chaperone activity
